regulation of progesterone secretion
Homo sapiens, Gene Ontology annotations

Any process that modulates the frequency, rate or extent of progesterone secretion.

Identifier: GO:2000870
Parent terms: is a regulation of female gonad development; is a regulation of steroid hormone secretion
Regulates: regulates progesterone secretion
Child terms with annotated genes: positive regulation of progesterone secretion (1)
Aspect: biological process
Evidence codes: IDA direct assay; IMP mutant phenotype

Genes annotated directly (1):
- GDF9 (growth differentiation factor 9): involved in, IDA PMID:12050262; IMP PMID:20660033

Further genes annotated to more specific terms (1):
RETN
